# NALTRIBEN

Organism: Homo sapiens
Source: DGIdb

Targets (4):
- OPRD1 (opioid receptor delta 1): inhibitor; GuideToPharmacology
- OPRK1 (opioid receptor kappa 1): inhibitor; GuideToPharmacology
- OPRM1 (opioid receptor mu 1): inhibitor; GuideToPharmacology
- TRPM7 (transient receptor potential cation channel subfamily M member 7): activator; GuideToPharmacology
